Organism: Xenopus tropicalis
Source: Alliance of Genome Resources disease annotations
Evidence codes: IEA electronic annotation

Associated genes (1):
- setd5 (SET domain containing 5): implicated via orthology, IEA based on SETD5 (Hsa)

Disease: autosomal dominant intellectual developmental disorder 23
An autosomal dominant intellectual developmental disorder that has material basis in an autosomal dominant mutation of the SETD5 gene on chromosome 3p25.3.
Identifier: DOID:0070053
Synonyms: autosomal dominant mental retardation 23; autosomal dominant non-syndromic intellectual disability 23; CORNELIA DE LANGE-LIKE SYNDROME; INTELLECTUAL DISABILITY-FACIAL DYSMORPHISM SYNDROME DUE TO SETD5 HAPLOINSUFFICIENCY; MRD23
Parent terms: is a autosomal dominant intellectual developmental disorder
